Organism: Saccharomyces cerevisiae S288C
Source: Saccharomyces Genome Database phenotype annotations

Genes whose perturbation gives this phenotype (1):
- UBR1 (E3 ubiquitin-protein ligase UBR1): null, classical genetics PMID:9427760

Phenotype: small molecule transport: decreased (Lys-Ala)
Parent terms: is a small molecule transport: decreased
